Organism: Homo sapiens
Source: DIANA-TarBase v9

Targets supported by qCLASH (1):
B2M

microRNA: hsa-miR-10393-5p
